Relations of Homo sapiens NBEAL2 in curated interaction databases, through Pathway Commons

NBEAL2 interacts with AGO2 (IntAct) [PMID 29187380]; AIP (IntAct) [PMID 29187380]; AKAP8 (IntAct) [PMID 29187380]; AKAP8L (IntAct) [PMID 29187380]; ALDH7A1 (IntAct) [PMID 29187380]; ALYREF (IntAct) [PMID 29187380]; AMOT (IntAct) [PMID 29187380]; APOL2 (IntAct) [PMID 29187380]; ATXN2 (IntAct) [PMID 29187380]; ATXN2L (IntAct) [PMID 29187380]; BAG2 (IntAct) [PMID 29187380]; BAG4 (IntAct) [PMID 29187380]; BAG6 (IntAct) [PMID 29187380]; BSG (BioGRID) [PMID 33961781]; CAMK2A (IntAct) [PMID 29187380]; CAPRIN1 (IntAct) [PMID 29187380]; CCAR2 (IntAct) [PMID 29187380]; CCT8 (IntAct) [PMID 29187380]; CD40 (BioGRID) [PMID 33961781]; CDC42EP1 (IntAct) [PMID 29187380]; CDC73 (IntAct) [PMID 29187380]; CHERP (IntAct) [PMID 29187380]; CNPY3 (BioGRID) [PMID 36966971]; CPEB4 (IntAct) [PMID 29187380]; CPSF1 (IntAct) [PMID 29187380].
NBEAL2 interacts with CPSF4 (IntAct) [PMID 29187380]; CPSF7 (IntAct) [PMID 29187380]; CRLF3 (IntAct) [PMID 29187380]; CSNK1G2 (IntAct/BioGRID) [PMID 32707033]; DDX17 (IntAct) [PMID 29187380]; DNAJA1 (IntAct) [PMID 29187380]; DNAJA2 (IntAct) [PMID 29187380]; DNAJB6 (IntAct) [PMID 29187380]; DNAJC7 (IntAct) [PMID 29187380]; DOCK7 (IntAct) [PMID 29187380]; EEF1AKMT3 (BioGRID) [PMID 33961781]; EGFR (BioGRID) [PMID 23956138]; EIF4G1 (IntAct) [PMID 29187380]; EIF4G3 (IntAct) [PMID 29187380]; ELAVL2 (IntAct) [PMID 29187380]; ELL2 (IntAct/BioGRID) [PMID 26496610]; FAM120A (IntAct) [PMID 29187380]; FARSA (IntAct) [PMID 29187380]; FIP1L1 (IntAct) [PMID 29187380]; FMR1 (IntAct) [PMID 29187380]; FXR2 (IntAct) [PMID 29187380]; GIGYF2 (IntAct) [PMID 29187380]; GPN1 (IntAct) [PMID 29187380]; GPR182 (BioGRID) [PMID 33961781]; GPR45 (BioGRID) [PMID 33961781].
NBEAL2 interacts with GTF3C5 (IntAct) [PMID 29187380]; HAX1 (IntAct) [PMID 29187380]; HELZ (IntAct) [PMID 29187380]; HNRNPA0 (IntAct) [PMID 29187380]; HNRNPA3 (IntAct) [PMID 29187380]; HNRNPAB (IntAct) [PMID 29187380]; HNRNPD (IntAct) [PMID 29187380]; HNRNPR (IntAct) [PMID 29187380]; HRAS (BioGRID) [PMID 30639242]; HSPB1 (IntAct) [PMID 29187380]; HUWE1 (IntAct) [PMID 29187380]; IGF2BP2 (IntAct) [PMID 29187380]; IGF2BP3 (IntAct) [PMID 29187380]; ILF3 (IntAct) [PMID 29187380]; LARP1 (IntAct) [PMID 29187380]; LARP4 (IntAct) [PMID 29187380]; LARP4B (IntAct) [PMID 29187380]; LCOR (IntAct/BioGRID) [PMID 26496610]; LSM12 (IntAct) [PMID 29187380]; MOV10 (IntAct) [PMID 29187380]; MTHFD1 (IntAct) [PMID 29187380]; NCOA1 (IntAct) [PMID 29187380]; NCOR1 (IntAct) [PMID 29187380]; NONO (IntAct) [PMID 29187380]; NOP2 (IntAct/BioGRID) [PMID 30021884].
NBEAL2 interacts with NPTN (BioGRID) [PMID 33961781]; NTPCR (IntAct) [PMID 29187380]; NUDT21 (IntAct) [PMID 29187380]; NUFIP2 (IntAct) [PMID 29187380]; OGT (IntAct) [PMID 29187380]; PABPC1 (IntAct) [PMID 29187380]; PABPC4 (IntAct) [PMID 29187380]; PABPN1 (IntAct) [PMID 29187380]; PIKFYVE (IntAct) [PMID 29187380]; POLR1C (IntAct) [PMID 29187380]; POLR2B (IntAct) [PMID 29187380]; POLR2E (IntAct) [PMID 29187380]; PRRC2A (IntAct) [PMID 29187380]; PSMC2 (IntAct) [PMID 29187380]; PUM1 (IntAct) [PMID 29187380]; QKI (IntAct) [PMID 29187380]; QSOX2 (IntAct/BioGRID) [PMID 26496610]; RAB11A (BioGRID) [PMID 34079125]; RALY (IntAct) [PMID 29187380]; RANBP2 (IntAct) [PMID 29187380]; RANGAP1 (IntAct) [PMID 29187380]; RBBP7 (IntAct) [PMID 29187380]; RBM14 (IntAct) [PMID 29187380]; RBM7 (IntAct) [PMID 29187380]; RBMS1 (IntAct) [PMID 29187380].
NBEAL2 interacts with RBMX (IntAct) [PMID 29187380]; RFC5 (IntAct) [PMID 29187380]; RPL10A (IntAct) [PMID 29187380]; RPL24 (IntAct) [PMID 29187380]; RPS13 (IntAct) [PMID 29187380]; RPS8 (IntAct) [PMID 29187380]; RTCB (IntAct) [PMID 29187380]; RTRAF (IntAct) [PMID 29187380]; RUVBL1 (IntAct) [PMID 29187380]; RUVBL2 (IntAct) [PMID 29187380]; SEC16A (IntAct) [PMID 29187380]; SEMA4C (BioGRID) [PMID 33961781]; SERBP1 (IntAct) [PMID 29187380]; SHMT1 (IntAct) [PMID 29187380]; SLTM (IntAct) [PMID 29187380]; SORD (IntAct) [PMID 29187380]; SRBD1 (IntAct) [PMID 29187380]; STAU1 (IntAct) [PMID 29187380]; STAU2 (IntAct) [PMID 29187380]; SUGP2 (IntAct) [PMID 29187380]; SULT1C4 (BioGRID) [PMID 33961781]; TARDBP (IntAct) [PMID 29187380]; THRAP3 (IntAct) [PMID 29187380]; TNRC6A (IntAct) [PMID 29187380]; TOP3B (BioGRID) [PMID 35748872].
NBEAL2 interacts with TRO (IntAct) [PMID 29187380]; TUBA1A (IntAct) [PMID 29187380]; TUBA3C (IntAct) [PMID 29187380]; TUBA3D (IntAct) [PMID 29187380]; TUBB (IntAct) [PMID 29187380]; TUBB2A (IntAct) [PMID 29187380]; TUBB4A (IntAct) [PMID 29187380]; TUBB4B (IntAct) [PMID 29187380]; TUBB6 (IntAct) [PMID 29187380]; TUBG1 (IntAct) [PMID 29187380]; UBAP2L (IntAct) [PMID 29187380]; UBC (IntAct) [PMID 29187380]; UBR5 (IntAct) [PMID 29187380]; UPF1 (IntAct) [PMID 29187380]; VAC14 (IntAct) [PMID 29187380]; VAPB (BioGRID) [PMID 33961781]; YBX3 (IntAct) [PMID 29187380]; YLPM1 (IntAct) [PMID 29187380]; YTHDF2 (IntAct) [PMID 29187380]; YWHAZ (IntAct/BioGRID) [PMID 26496610]; ZC3HAV1 (IntAct) [PMID 29187380]; ZFR (IntAct) [PMID 29187380]; ZNF318 (IntAct) [PMID 29187380]; ZNF326 (IntAct) [PMID 29187380]; ZNF598 (BioGRID) [PMID 28685749].